GO term: regulation of abscisic acid-activated signaling pathway
Species: Mus musculus
Database: Gene Ontology annotations
Description: Any process that modulates the frequency, rate or extent of abscisic acid (ABA) signaling.
Identifier: GO:0009787
Synonyms: regulation of abscisic acid mediated signalling
Parent terms: is a regulation of signal transduction; is a regulation of cellular response to alcohol
Regulates: regulates abscisic acid-activated signaling pathway
Child terms with annotated genes: positive regulation of abscisic acid-activated signaling pathway (1)
Aspect: biological process
Evidence codes: IBA biological aspect of ancestor

Genes annotated directly (1):
- Lancl2 (LanC (bacterial lantibiotic synthetase component C)-like 2): involved in, IBA
